Organism: Danio rerio
Source: ZFIN single-gene phenotypes, by affected structure or process
Aspect: zebrafish anatomy

Genes whose perturbation gives this phenotype (1):
- foxi1 (forkhead box i1): (decreased distribution) TU + MO2-foxi1 ZDB-PUB-140722-10

Further genes annotated to more specific terms (42):
rpl35, rpl24, rps4x, pax2a, gata3, sox3, rpl36a, rps15, cldn7b, tmem67, pax8, rps8a, rps19, mir210, rpl6, chsy1, shox2, sp5a, rpl35a, glra4a, sp5l, fgf8a, lin7c, rplp0, smad5,
mib1, tcf7l1a, rpl11, gfi1ab, sox2, vdrb, rps15a, axin1, rpl38, rplp2b, bmp2b, bmp7a, rps29, rps3a, rpl28, rps3, smad1

Phenotype: dorsolateral placode
Lateral neurogenic placodes positioned dorsal of the epibranchial placodes.
Identifier: ZFA:0001310
Synonyms: dorsolateral placodes
Parent terms: is a neurogenic placode
Child terms with annotated genes: otic placode (39); trigeminal placode (3); posterior lateral line placode (1); anterior lateral line placode (2)
